# Silver-Russell syndrome

Organism: Homo sapiens
Source: GenCC gene-disease validity submissions

Genes (1):
- CDKN1C (cyclin dependent kinase inhibitor 1C): limited (autosomal dominant, Ambry Genetics)

Identifier: MONDO:0008394
